# high-affinity oligopeptide transmembrane transporter activity (GO:0015334)

Organism: Mus musculus
Source: miEAA, GO Annotations indirect mature

microRNAs (4):
mmu-miR-875-3p, mmu-let-7b-5p, mmu-miR-362-5p, mmu-miR-875-5p
